TfIIA-L (Transcription factor IIA L) (part 3 of 3)
Drosophila melanogaster, GTRD 18.06

Method: at least one ChIP-seq meta-cluster of the factor in the promoter, -1000 to +100 bp from the transcription start site

Bound genes, continued:
CG2611 CG32369 olf413 CG12224 CG3702 CG11409 Megf8 CG11560 mRpS21 Hmgcr lncRNA:CR44331 cic RagC-D rb Marcal1 CG3358 Ntf-2 lsn shtd CG34203 Vinc CG12883 Itgbn Crtc CG1910
RpL35 CG6656 beag CG5346 Polr1H Gdh CG4610 CG9004 Lim1 CG16779 CG46306 e(y)2 CG3036 Mec2 pcs CG4860 HDAC1 Karl CG13743 Nuf2 MED9 CG14965 CG2004 CG10804 pira
CG8001 dob corolla CG14860 Imp ova Wdr62 lncRNA:CR43285 flfl Sema1a Src64B hd ZAP3 CG3309 Tm1 Serinc OstDelta CG43783 ey Spt7 CG10638 alpha-Est10 mRpS24 CanB Gk2
CG17776 Cyp6a2 CG8833 lncRNA:CR43945 lncRNA:CR45201 Nab2 FBgn0004364 drl Pp2C1 l(3)L1231 Cdk1 SmD1 step nudC l(3)04053 Oxp Ifrd1 SelG Smurf lncRNA:CR44274 Ndc1 Regnase-1 CG5808 CG15097 pre-mod(mdg4)-E
Cep97 Fbw5 Marf FBgn0034496 Fim CG34459 HBS1 lncRNA:CR44441 Nap1 CG34315 amd kdn Tina-1 Galphaf Vps13D Cph CG9674 lncRNA:CR44895 Aldh7A1 Atg5 spidey CG10341 CG15237 ND-MWFE Df31
CG14990 hh Dad1 Prp38 Non1 CCT5 CG13690 CG1265 CG9147 Trf CG9436 CG13599 Nnf1a CG4949 CG7900 Sec15 Mal-A6 Grx1 Cul3 CG7457 PAN3 Setx cv-2 trc CG13698
Rgk1 Eb1 jet Mrp4 snoRNA:Psi28S-2566 Tspo Abp1 TBC1D23 SP1029 CG2006 RtcB CG13334 Archease prage MED15 l(3)72Dn FBgn0033981 Tom40 eIF2Bbeta Sox14 RhoL jtb Dgkepsilon Svip eIF3d1
alpha-PheRS CG8195 cta Seipin Cse1 FBgn0001981 Elp3 Nup43 CG14903 Smr lncRNA:CR45793 Ripalpha FBgn0038421 GlyRS CG31407 fdl CG1024 zetaCOP eyg rasp CG15525 CSN7 CG11961 Hexo2 FBgn0266421
CaMKII CG17562 Paf-AHalpha CG15482 gus CG13748 CG10576 bur Cdc5 bigmax Zfrp8 usp CG6470 ScpX Usp7 dmrt93B scaRNA:MeU5-G38 Pms2 indra Lint-1 Ogg1 kek5 Nup54 CG7963 ca
snoRNA:Psi18S-1347a CG12868 mbf1 Pex19 CG42365 Lrrk ph-p Pde6 mRpS18C Alg-2 pkaap RpS3 CG3847 CG43074 CG13559 Ets97D Gpo1 CG30491 Tasp1 RN-tre chif qm sle CG15465 Mccc2
WASp CG5532 CG32061 Alg11 svr CG9953 CG7903 Vps15 hook lncRNA:iab8 FANCI CG11200 Spt5 CG6066 Pde9 uncNacbeta Scp2 Ing3 Pka-C3 Grip71 Smu1 mRpL45 pyr RpL30 IntS8
Cdk5 Naus RNaseZ mir-4981 FAM21 SCAR crb sfl CHES-1-like Sec22 mora gish CG13926 Src42A RhoGAP18B ctp frj COX7CL ClpP mRpL4 jb srw CG33107 Sxl Cys
NELF-B FBgn0033075 dock CG8635 Osbp CG4884 Adk2 Gyc76C Enoph Mef2 Mau2 asRNA:CR45264 HisCl1 Efa6 GstD9 crok Adf1 Gk1 CG17187 CG13016 mir-34 CG1146 CG6984 Fancl Rab39
Ppt2 CG9107 BuGZ RpLP0 sgg CG42245 CG42673 CG2701 GCS1 fliI Mrgn1 sick O-fut2 CG34310 Spn42Da CG13326 lncRNA:CR44805 CG4751 CheA56a bs CG4854 Ythdf LRP1 CG5726 cdm
Rtf1 GramD1B magu sp3 MED4 CG5854 kat80 RNASEK Bruce Nxt1 mir-279 CG2909 opm CG13501 CG3740 Cyp9f3 He Shmt CG11655 KP78a CG8204 Rab7 DhpD CR34320 Dhit
snRNA:U11 pnut oys egh DMAP1 CG3085 LSm3 CtBP CG15308 alphaTub84D FBgn0051713 COX7B Cyp1 CG17597 CG7054 RpL26 FBgn0263039 cype CNPYb CG17260 Xpd Hou SNF4Agamma CG4080 Tbcd
Rab4 Ubi-p63E CG4612 CG42512 snoRNA:Me28S-G3253 Swip-1 lncRNA:CR44655 CG16700 CG2182 twin HisT sprt stx Rab27 Rcd4 CG12948 CG6126 CG5056 lncRNA:CR44499 atos CG15356 Mettl2 PCNA Rab10 Fhos
CG31998 MED26 snoRNA:Psi18S-525b lncRNA:CR45609 CG3277 betaTub56D CG31974 CG15208 lncRNA:CR44933 Sec20 ball sll IKKepsilon RYBP CG4593 CG31743 mRpL3 aux CG15014 Atat LpR2 Rh4 CG13893 Ntmt asRNA:CR42254
MED31 CG3719 Mpcp2 CG8839 asRNA:CR43467 FBgn0038035 CG4678 Patr-1 lncRNA:CR44754 Cdc16 Grip84 CG17325 CG7492 CG5087 Dlic btn twf Elp2 lncRNA:CR42657 Tti1 jumu PPO3 AnxB10 Rnf146 Mthfs
CG34054 CG9743 CG10383 HemK2 CG1847 Pus1 UBL3 Dll bab2 CG4338 rngo CG33332 Rab14 Gprk1 lncRNA:CR45973 Mpc1 c(2)M Gfat2 Hsp26 Mlh1 asRNA:CR45907 CG30379 Hel89B Phf5a tow
qkr58E-2 Adgf-A scyl Gmer Rgl trus Boot lncRNA:CR44161 CG9705 CG31789 Tfb5 Best1 siz sub tRNA:Ile-AAT-1-5 moody CG1640 Nph l(3)05822 lncRNA:CR45321 Cyp4p3 ldbr CG18549 CG43737 cold
Syx7 CG14174 Sec63 CG1090 eIF3f1 CG3735 tRNA:Ala-CGC-1-2 tey l(2)37Bb CG7744 asRNA:CR44367 chic EMC5 Acat1 CSN1b Sodh2 Rpt1 CG13896 CG33635 spd-2 CG6426 CG17786 Kdm2 CG2656 Gbs-76A
mRpL23 hig CG10376 CG33080 SmD2 Msp300 snRNA:U1:21D Edem1 CG2065 CG5641 aph-1 cact Hs2st Dis3l2 snoRNA:Or-aca5 asRNA:CR46262 MKP-4 CG1663 Pgant1 cindr moi Pde11 RpS14b AP-1sigma BigH1
Tcs6 RluA-1 Mnr ari-1 lncRNA:CR44034 AsnRS-m Tpr2 CG17202 CG15673 Pepck1 CG1662 Pmi CG13295 Caf1-105 CG17002 Ugt35C1 CG7407 CG7029 CG44001 Mettl14 CG3732 CG1637 Pglym78 Nelf-A cn
Sry-alpha Top2 Hem B-H1 pico Smox fz4 mRpL22 CG2608 lbl Su(Tpl) CG10139 snoRNA:Or-aca4 Fdh CG10550 CG34126 sbr CG31098 CG46339 CG6428 pr Rrp47 Adgf-A2 asRNA:CR44866 Surf1
PSMG1 Rtc1 kin17 Spn88Ea MED21 lncRNA:flam CG11586 CG14036 Ziz Taf2 CG9135 CG5676 lncRNA:CR43929 Mad1 rux CG8249 sano CG2061 lncRNA:CR43280 CG32832 gsb CG33722 Afti FBgn0032361 hiw
Drep2 CG11444 CG7611 Tsen34 mEFTs CG2126 CG31381 Tdrd3 wts CG16896 IntS4 CG10903 Cka FBgn0014002 Ipk2 CG5273 CG11674 msk tzn lncRNA:CR45446 CG2926 Rtnl1 CG2972 CG1943 sti
fln CG30338 CG3808 PICK1 RpS10b Dbp80 lncRNA:CR43685 CG8768 CG30289 CG10809 Moca-cyp Ilp5 lncRNA:CR44517 blot l(2)k10201 CG9967 Prp3 CG43210 CG31915 Prosbeta3 RhoBTB CG10375 CG15141 P5cr CG10561
Ric CG14710 CG32813 Syngr prel Alp12 CycB3 obe Ada2b CG8414 LysX RanBPM stc CG9799 Vps45 asRNA:CR43916 Prx2 snRNA:U2:38ABb CG31460 crp Ada amn Prp19 CG8152 Oatp74D
Zmynd8 CG15118 Rpn1 Pitslre lace icln CG9406 CR43361 FBXO11 ci Pak3 Cbs CG44422 MCU CG14196 CG8046 CG9837 Uhg8 AMPdeam mdy l(1)G0020 prod CG31516 asRNA:CR44850 CG7394
Myo95E Rabex-5 alc CG4502 nopo CG6345 BCAS2 Ypel CG30183 CG15784 Drep1 Tailor Mtpalpha Nop10 snoRNA:Me28S-A774a CIA30 fng Orc5 CG17883 JTBR Golgin245 RnrS Ref1 Vhl Stt3B
CG8026 Rpp20 Claspin hpo ogre ry Nup44A Sply lncRNA:CR44831 CG30022 CG33203 CG7914 Hsp68 Creld casp Tollo Not3 kug Tmep asRNA:CR43957 asRNA:CR43425 wkd Fbl6 Crag CR10102
CG6700 Rbcn-3A CG30105 l(1)G0320 NAT1 TrpRS-m Upf1 CG17816 HPS1 asRNA:CR46055 Fas2 TfIIA-S Wdr92 CG6843 CG5516 Dyro Lamtor4 Sf3b2 jub Cnot4 CG2124 CG11122 tun Akt mRpS16
CG8188 snoRNA:Psi28S-2648 CG17490 r2d2 CG13484 Ask1 Gnpat lncRNA:CR43883 scu Prat Cfp1 snoRNA:Or-CD8 U4-U6-60K swm Dus1 Tmem63 Cyp6a23 Lis-1 CG6966 Rab40 CG3335 CG9547 bark Karybeta3 RAF2
CG16787 CG5961 bdg CG10916 Sirt1 HUWE1 CG4496 rumi CG4287 Wsck Ilp8 Drice phu MESK2 CG8924 CG4630 CG31729 CG13384 lncRNA:CR45280 Prx3 Fur2 CG42239 snoRNA:Psi18S-525a ksh msd1
rho-6 dgt2 CG11927 CG11975 Nrg Arpc3B nero CG11999 FBgn0259700 lncRNA:CR44299 H Mkk4 Cp110 Amph CG12171 CG13742 CG5653 vkg MAPk-Ak2 beg CG11755 CG15916 CG10470 lncRNA:CR46085 Klp68D
CG8289 Rab23 inc lncRNA:CR45639 Rpn10 JMJD7 asRNA:CR45281 CG11857 CenG1A CG11454 dUTPase vn RpL7-like Remo CG10616 Sec6 Trs20 sloth2 nbs RpL14 CG11127 sktl CG5805 lbe U2af50
CG11396 TH1 app ohgt ND-18 TfIIFalpha croc Csl4 Samuel CG17036 PIG-A CG30015 CG32452 Rrp6 lncRNA:CR32368 GstS1 Cdc45 lmgA snRNA:U5:14B CG44532 CG3788 GlcAT-P Rchy1 eIF2Bepsilon CG12024
Vps35 CG34033 cactin poe Hinfp CG16758 Atx2 lncRNA:CR45475 asRNA:CR45525 Tbc1d15-17 eEF1delta CG33217 CG3793 CG10904 png Syb ZC3H3 CG5039 mud CG32161 Idgf2 lark CG15082 CG42382 Mettl3
Vha100-1 Pyroxd1 Rbfox1 CG12848 Ipp Tmf Hipk CG14722 lncRNA:CR43611 mRpS18B pins His1:CG33804 CG32486 Drsl6 Dref DCTN5-p25 CG9166 CG2082 CG11247 cher CYLD Ltn1 CG9609 CG45263 sif
Mp timeout lncRNA:CR43686 tefu CG3198 ERp44 twit Polr2J lab CG12065 CG4927 mir-982 l(3)07882 CG10527 crn sr RhoGAP71E FLASH Csp CG7974 unc-5 mAcon1 mle Nbr ed
Sms Irbp18 NSD inaE bou CG13771 bc10 Gli CG15025 Ankle2 CG31176 LeuRS-m lncRNA:CR45267 CG33170 His3.3A ghi Ptp4E CG18259 CG3253 CG33514 eag ADD1 ssx Lint-O sima
CG16986 garz AstA-R1 Vps50 CG1647 CG15601 CG13876 dnc PNKP Psc Git grh CG42554 Wdr81 Tsf3 Cubn2 tRNA:Ile-AAT-2-1Psi FBgn0259234 cuff lncRNA:CR45650 insc Cds CrebB Vps37B rut
anox PyK ScsbetaA CG14629 PolD1 ttv CycC CG30373 Lsm12a CG12299 RpS24 CG13185 bi Rbm13 Ack-like Tango2 HP1D3csd CG11417 CG12123 PPP4R2r Adck1 Phae1 Sox21a Xxylt Acyp2
Tsp86D asRNA:CR44095 heph CG17612 Vha13 NijB LPCAT sdt CG1785 Socs36E mge CG7488 CG43273 rost PGRP-LA PsGEF RpS5a ITP barr rhi CG14435 asRNA:CR45714 CG11360 lncRNA:CR45212 fzr
hang Dab CG6180 COX7C CG14618 Aprt CG30467 Usp20-33 CG9992 Elp1 Rubicon Nedd8 Grx3 CG8149 Pkc98E Ntf-2r Prx6c upd3 CG17261 Pcl Pkn Uhg2 CG11756 sea CG45428
AP-2sigma Pvf3 CG32808 CG9752 mRpL47 eco asun Polr1A Iru CG3663 lin-28 Pdxk CG11180 lncRNA:CR46249 mnb SelT Pi3K68D CG10600 CG30389 TfIIA-L Clamp CG13603 by Zwilch slo
Got1 lncRNA:CR46064 FBgn0052226 Arp3 Uqcc1 sofe CG5181 Dp1 CG46303 Taf4 sax Sps2 ND-B8 Slc25A46a PolE4 GatB CG15117 CG31957 Cerk RhoGAP19D CG33784 CG8929 CG5902 CecA1 Cht10
tRNA:Ser-TGA-1-1 beta4GalNAcTA cag RpL21 Alg3 Ype Plekhm1 CG11456 CG6324 alpha-Spec tRNA:Val-AAC-2-2 CG8677 Lrpprc2 Spase25 lola mRpL16 asRNA:CR43469 Pp4-19C Tomosyn Ppa CG11788 tRNA:Arg-TCG-2-2 lectin-22C CG13807 Cdc14
CG31342 CG13445 Bin1 Polr2G CG2818 CG32176 lncRNA:CR46268 asp Arv1 Mul1 CG6565 lncRNA:CR44103 QIL1 fru CLIP-190 CG4970 ssh BckdhA CG3770 Gr63a CG31523 Sox21b MetRS Fbxo42 Syx1A
CG1812 Taf8 Inos mars CG13955 EndoA CG10274 CG30108 CG17660 CG15743 Idgf3 ome Tmtc3 Yeti Naa35 Bhmt Pop4 CG43295 CG42553 CG32243 baz P58IPK CG6878 Pfdn4 Spc25
l(3)76BDm SCCRO4 snoRNA:U3:54Aa CG11562 alt Kebab CG10209 mip40 Myo61F CG3356 CG7322 Aladin CG12384 GMF sky Ns2 CG45101 asRNA:CR43481 Pgant7 mRpS22 mbo bsd lncRNA:CR44078 RpL24-like Ddx56
CG42336 JMJD6 PolE2 CG12828 skl CG12728 CG2991 CoRest Faa Cks85A ApepP Ppn Cyp6a16 DUBAI Atg18a snoRNA:Psi28S-1153 CG6610 Ugt35A1 Fpgs1 HtrA2 Smyd4-4 asRNA:CR44431 CG15533 Acbp1 Rcd1
Doc3 CG12895 opa Ubc7 Pisd CG3376 Invadolysin CG30109 Alg14 Grx5 P32 stwl trbd CG15099 Nle CG1635 nxf4 WDR79 Bx42 CG1418 tRNA:Thr-AGT-2-1 exd CG9875 eEF1alpha1 Dus4
Dhdds qsm gukh C15 Sbp2 CG3505 CG32109 lncRNA:CR44733 CG2685 CG13912 asRNA:CR46093 hrg Bsg mxt E(z) lncRNA:CR44713 lig ATP7 Reph RpS13 RhoGAP92B mtm Uvrag D2hgdh CG14803
MFS18 Usp12-46 neur CG32313 CG7889 Ge-1 bchs Scm PTPMT1 CG3021 4E-T CG4942 snoRNA:Psi28S-2562 snoRNA:2R:9445205 Pih1D1 Strump foxo Sumo CG5515 CG31195 ss mir-9384 CG31287 CG5250 TrxT
CG14610 Kdm4B nrv2 CDase CG33228 lncRNA:CR44092 CG6276 Rrp1 CG17078 CG46310 Tsp42Ef Slh Nlp SNRPG AlkB SsRbeta tej PIG-X CG17162 Xbp1 CG13784 Idi snoRNA:Psi18S-996 Prestin mRpL32
ECSIT Anp gzl Bug22 CG14879 Cln7 CG11426 CG30076 Smn jar FBgn0003328 Polr3G Tif-IA Prps Tbcc TfIIS MSBP sl Doa FBgn0037744 CG4646 FBgn0036660 mRpL42 Ack mRpL53
CG9372 stl CG6418 CG12851 corto CG33941 CG10962 eEF5 asRNA:CR45865 CSN5 CG9849 yellow-c Sec71 CG6163 CG5466 cbt CG15747 CG12929 Iswi scaf6 Neos Smg5 Spase12 CG10232 pan
sel cv-d PGRP-LC asRNA:CR43898 pirk Ravus Agps CG9416 Ufd1 CG12659 Tbc1d8-9 hdm CG5445 CG11110 P5cr-2 mh Ino80 stck CG11807 lncRNA:CR45939 Nadk1b Ugalt SCCRO3 Noc2 adp
snRNA:U7 AsnRS CG8671 CG13086 CG6236 bru3 Kap-alpha1 CG34348 CG43342 CG7650 zld CG14079 alphaKap4 caz Dph2 lncRNA:CR45183 parvin Nup205 Not10 CG8490 PIP4K Med levy CG14693 CG6867
Egm Glyat CG11178 CG42372 CG42307 CG8908 HP1b mir-3645 nmdyn-D6 Ttd14 CG4645 RpL38 eya FBgn0050497 Start1 lncRNA:CR43644 snoRNA:Me28S-U2134b CG5707 FBgn0044510 Mrm2 capt tRNA:Thr-AGT-1-4 zda CG9330 CG3939
CG3625 CG42524 CG15027 Stip1 CG7099 Ubr1 CR43158 Ndf CG9577 Nufip morgue piwi CG10512 CG17328 CG1239 CG6333 CG4318 TyrRS CG16974 Ac13E Tsp42Ed CG6550 Cul1 CG43191 Traf6
RpL13A CG13248 TfIIEbeta CG15456 lncRNA:CR45168 CG34164 Zaf1 CG8230 Acsl Tsp96F snoRNA:Psi28S-2442a Su(z)2 lncRNA:CR45962 Caf1-55 Rae1 dbo dup tRNA:Ile-AAT-1-3 SerT CG7985 CG9171 ND-19 lncRNA:CR45054 CG42518 CG12576
CG6023 nrv1 Mcm6 CG7130 CG13937 CG31673 koi Rfk PCB CG5569 pbl CG3764 CG13300 wda Atg4a CG42671 Mdr49 Dsp1 Vha68-2 CG44286 CG13088 CG14005 yps asRNA:CR42547 Nup107
Pbp95 janB und ftz-f1 Cen kuk MsrA c(3)G CG2116 RpL27A aus CG3548 AGO3 fsd lncRNA:CR42646 cerv RpL23 CG2698 MED20 tRNA:Tyr-GTA-1-4 cathD FBgn0264740 Rbf Cp190 GEFmeso
asRNA:CR44512 CG15435 CG6638 CG41099 Asap IntS12 CG14440 CG3632 snoRNA:Me28S-C2645a Liprin-alpha lncRNA:CR45463 JhI-26 Nelf-E p115 l(2)dtl alpha-Cat T48 spn-A CG12698 CG7806 Lcp9 heix CG33632 NKAIN CG34012
CR45716 vib osp CG12075 CG14207 trol CG44194 Mur2B CkIIbeta CG1105 tRNA:Trp-CCA-2-4 CG32512 Set mub CG15084 EMC10 CG17364 CG4476 CG13551 Arf1 dlg1 CtsF CG12253 e(r) msn
Phb2 mei-W68 CG33158 CG11723 syd dtn lncRNA:CR45937 gw CG32795 Vps33B Miga rho-4 robl HLH4C snoRNA:Me28S-C2645c CG7430 DnaJ-1 brun CG2921 bib mir-8 side-VII GstD11 btd EMC6
CG45087 CG5254 CG46319 CG44774 elav Gadd45 Btk CG3308 Atg17 Orct tRNA:Pro-TGG-1-4 san Snp mago Kif3C Hex-A Tango6 Mmp1 Nurf-38 CRAT Vps28 Der-1 Nprl2 Sec61gamma Vps16A
CG7747 FBgn0082953 promL Sec61alpha mxc ash1 cona Atxn7 CG33494 Sin1 CG33995 Nep1 CG6685 lqf PTP-ER lncRNA:CR42549 S6kII Rab5 CG12025 Taf10 Uxs Myo31DF asRNA:CR44996 Dyb Noc3
SA2 Larp7 CG12909 RpS26 so CG15814 Sap47 Hasp pre-mod(mdg4)-K if mir-4955 hppy CG5112 GstE7 APP-BP1 Edc3 CG9586 Pink1 PolH CG30099 CG32700 alphaTub84B RabX1 Clc ValRS
Faf2 CG6083 bip1 Mybbp1A Hydr1 fs(1)Yb CG4565 conu asRNA:CR43629 Chpf MTF-1 CG11413 CG43078 CG32679 Dus3 mRpL48 vlc Snap29 CG31705 CG18596 arm Ugt36D1 CG17249 Mlf Wee1
Rim2 asRNA:CR43730 CG31886 RpL34a CG11882 CG3527 Utx Dp Hr78 Prosbeta5 CG3226 EMC2B CG31715 CG10979 CG7720 Nadk1a lncRNA:CR44714 RpL7A RpL13 Gnf1 rl AspRS mrj Hsp70Ba e(y)2b
lncRNA:CR45582 CG7707 primo-1 Dolk dmt Vha16-5 CG7049 pasi2 Arl2 Psf2 daed CG45069 CCT4 Tctp AhcyL1 CG32069 Fcp3C PNPase CG6928 RanBP3 CG17186 DIP1 loaf CG14210 unc-104
lncRNA:roX2 Taf6 Cep164 Sirt4 blw CG3919 CG15111 Delta CG9288 Girdin Hexim CG14132 CG42488 CG9590 CG42680 CG4239 DppIII Cyfip SdhBL modSP dlp Mnn1 dod VhaAC45 Lipt1
lncRNA:CR45473 CG18870 GatA Gmap CG5149 CG4829 CG4707 PolD3 Coop Eglp1 Ak6 CG12194 CG10433 asRNA:CR45912 Dgp-1 Hsp83 BORCS5 CheB42c Mvb12 CG7692 Gcn5 CG1896 lush CCT8 pigeon
CG11700 snoRNA:Me18S-A1576 lncRNA:CR45668 Arfrp1 CG5611 l(3)neo38 AcCoAS l(2)SH0834 POSH CG42516 pre-mod(mdg4)-P CG8547 CG12177 CG14441 CG15375 Gp210 larp ArfGAP3 Prosbeta1 Rpn3 SF1 smg CG6073 FBgn0285962 HemK1
pxb CG1764 Gnptab conv CG32590 Atg4b Su(var)3-3 LTV1 ZnT49B sba CG18081 Idh3a ALiX Bicra brn Rbpn-5 Alp4 Targ1 tex Wbp2 Lamtor2 wuho CG11436 Shawn Sirt2
CG15930 BBIP1 lncRNA:CR33987 TAF1C-like CG4332 CycD CSN8 CG4455 gig BORCS6 Grip128 Vha100-2 CG3511 CG33155 mRpL14 Naam pre-mod(mdg4)-O Fitm pav lncRNA:CR45755 CG8531 fray CG10764 CG9386 S1P
lncRNA:CR45277 mthl2 CG3634 Tmem214 Ppcs twz EloA CG5880 CG5327 RhoU CG31955 CG32104 CG12896 PIG-F Pld3 MFS14 kuz Galphai CG5114 CG1416 CG7083 stau gro CG14104 raptor
Vang lncRNA:CR44536 CG7785 lncRNA:CR44809 Ssb-c31a Set2 Ubc10 Rac2 CG11076 CG5846 Dlip3 Sh3beta Sf3b3 Pmvk CG16812 CG32485 CG14252 CG8312 CG4730 CG31229 PQBP1 eIF3a regucalcin mi escl
ck CG10321 Coq2 goe drongo SMC1 Drak CG30120 CG6724 CG41128 vls Alr mmy CG2641 mRpS25 brk lncRNA:CR42719 Adat1 Ugt316A1 Rb97D lncRNA:CR46009 CG6689 CG6171 CG46281 FBgn0039450
CG2444 Flacc Coa7 Gen CG17778 Mocs2B SerRS CG6788 HIP-R Tg Art7 Mcad RpS28a RabGGTb FBgn0037010 CG42375 HEATR2 nes lncRNA:CR44784 cdi Plap CG6282 PGAP1 l(2)k09913 CG32262
CG3500 CG6429 rols Prosalpha6 tRNA:Trp-CCA-2-6 Sps1 Mitf cpo PAN2 tth FBgn0040813 emb ND-B17.2 Acph-1 CG15861 AhcyL2 Jarid2 CG15362 CG7789 homer Slik PXo shg tRNA:Thr-AGT-1-2 Mccc1
Nost Pex13 Ant2 CG8051 CG6254 Tbp cert Pax Nup154 CG7546 RabX6 Spt6 lncRNA:CR44762 Pi3K21B lncRNA:CR31044 HP4 E(spl)m3-HLH Trim9 CG9515 CG8837 Polr1B asRNA:CR44291 c12.2 MBD-R2 Sec8
pre-mod(mdg4)-U Obp93a CG8298 CG1835 asRNA:CR46104 sgl amrt Naa80 Patj Pli CG43341 CG6005 snoRNA:2R:9445410 CG11811 Bulli Stim out CG14857 RhoGAP68F CG7156 Pep Irc mRpL12 wb jim
CG14244 Dora noi CG12118 acs CG7519 RpL15 Sbat osa HP1c Polr3A asRNA:CR44124 CG12643 CG31220 jvl tRNA:Thr-AGT-1-7 Lamtor1 CG12974 RpL32 CG42813 tum qkr54B MFS15 CtsL4 gbb
RecQ4 Nup50 c11.1 CG8292 Agpat1 Argp snoRNA:Me28S-G2173 asRNA:CR44962 pAbp Pxn PNUTS CG1571 Snx6 Tlk Arp2 CG42837 CG5191 CG3065 Pldn CG17683 Glo1 sav Membrin Sur-8 CG32407
SkpB CG13667 KP78b CtsL1 tau p23 Hgsnat CG4676 Dark CG4259 CG43163 Prosalpha3 CG7110 Sry-delta CG5478 epsilonCOP CG4069 Mic26-27 PDCD-5 Polr1C Pgant9 snoRNA:hts-a CG13671 LSm1 Shark
CG17928 CG14883 lncRNA:CR45643 aurB Saf-B CG17486 CG7386 tHMG2 jigr1 CG34133 SelR l(2)05714 IntS11 CG17636 NLaz scf kek4 fbp rush tRNA:Tyr-GTA-1-7 CG6621 Prtl99C Aplip1 Naxe cm
Fit1 Orc4 TM9SF3 Mbs Vrp1 eIF3b CG11825 CR43240 hop Fas1 mip120 tRNA:His-GTG-1-3 CG9346 CG4598 CG4622 alpha-Est3 CG17271 RpS25 CG11790 CG8435 Prosalpha4 Slbp Srrm234 Fam92 CG31633
Arpc2 enok CG3815 caly CG5746 akirin wcy Tob Spf45 Bre1 Caf1-180 CG1582 ergic53 Sf3b6 Axn Dif Tsen15 CG1309 CG11710 mRpS29 CG42362 mfas Mmp2 eIF3g1 ana2
Naa20A Rdh1 Ugt37C2 lncRNA:CR44410 HDAC6 CG2147 SoxN mRpL43 PIG-H CG5068 CG12499 CG9853 temp SPH93 Pfk Taldo CG10958 Glg1 CG11052 dgt5 Apc2 Nprl3 l(2)k09848 Papst2 ND-B14.5B
Polr3D CG8586 CG9920 Vps11 Pu CG9068 ICA69 pll CG34313 CG8814 CG15528 CG17746 mri unc-13 JMJD4 CG4537 snoRNA:Psi18S-920 CG8034 abs Ip6k Pdk CG34263 Fancd2 Np Plp
Npc2a CG6983 CG5958 CG5026 CG9896 Phf7 p38a trh Srp14 CG6421 CG12795 lncRNA:CR44526 lncRNA:CR45530 CG15771 mir-4978 lncRNA:CR44417 IscU tra UQCR-11 PhKgamma Dhpr Gclm Apt1 MED27 PlexA
CG11123 Usp5 CHKov1 simj PIG-C dan CG1607 babos wrm2 CG34229 bsf IntS3 EDTP Ugt50B3 CG5274 CG1407 l(1)G0469 MESR4 CG14657 Acn lncRNA:CR43958 EcR Su(dx) ssp3 CG12290
JIL-1 mIF3 MCTS1 mir-3641 14-3-3zeta VhaM9.7-b NK7.1 CR31032 blow CG1738 lncRNA:CR45217 mir-4980 CG5498 Nep2 CG4269 Nnk CG7639 Nasp mRpL37 Taf5 pen-2 Sap-r hemo Wdr82 CG6845
CG6695 Pis CG7656 Hr4 Ppat-Dpck aub CG43345 grk CG10137 CG31211 Chrac-14 Ncc69 PDZ-GEF CG42381 S6k dpr2 d4 Eph CG12863 AstC nsl1 Cenp-C wdn CG1440 BicD
Mks1 nocte lncRNA:CR46119 eIF4E1 FBgn0259979 Sod2 CG7857 GstE12 CG9626 Past1 REPTOR-BP CG8478 CG8202 CG2811 Polr2B FBgn0031821 Eip63F-1 asRNA:CR44067 dikar Icmt pros mRpL39 Lsm10 lncRNA:CR44458 oc
Bap55 CG7739 mnd CG8064 CG3651 muc CSN4 thr CG5004 Eato UQCR-14 CG32856 Paris CG42260 Nse4 CG4199 CG9164 Rrp46 alph CG40470 Ssrp Lap1 Ada3 beta-Spec Rox8
CG34299 Frl mRpS31 Pxt CG10731 RpS23 CG17977 snoRNA:Me18S-C1831 Fkbp12 stil Sdc CG7194 CG7183 STUB1 Ptp69D MED14 eIF2Balpha mRpL10 CG2604 CG10428 CG5877 Cyp6d4 DIP2 Psn baf
CG18661 CG15923 Arfip AlaRS GCC88 CG30089 CG32579 Adss IP3K1
